Disease: cardiofaciocutaneous syndrome 3
Species: Homo sapiens
Database: Alliance of Genome Resources disease annotations
Description: A cardiofaciocutaneous syndrome that has material basis in heterozygous mutation in the MAP2K1 gene on chromosome 15q22.31.
Identifier: DOID:0111462
Synonyms: CFC3
Parent terms: is a autosomal dominant disease; is a cardiofaciocutaneous syndrome
Evidence codes: IAGP association of genotype and phenotype

Associated genes (1):
- MAP2K1 (mitogen-activated protein kinase kinase 1): implicated, IAGP
